Sicca Syndrome
Homo sapiens, Enrichr library DisGeNET

Set type: genes associated with a disease
Resource: https://www.disgenet.org

Genes (77):
IRF5, HPSE, BLK, FAS, ID3, IL7, CCR7, IL22, CYP19A1, TGFBR2, PHIP, THBS1, HBA2, IL17C, IL2RA, PRDM1, TRAF3IP2, FAM167A, STAT4, SSRP1, TNIP1, IL4, TGFB1, HMOX1, IL5,
HBFQTL2, IDO1, NCF1, BIRC2, IL21R, TNFSF13B, ITSN2, IL21, PRH2, SLC6A4, HBB, TNFSF13, XIAP, HBA1, CX3CL1, PTTG1, F5, IFNG, HMGB1, FASLG, GDF6, CASP3, TNFAIP3, LBR, TLR3,
PRH1, TNF, TP53, PLS3, RORC, E2F1, PC, IL12A, PMCH, MIR10B, MTHFR, MAP3K14, NFKBIA, FCGR2A, IL2, HBG1, IRAK1BP1, BIRC5, GTF2I, BCL2, BMP6, ALB, STAT3, TFPI, ST14,
DGKQ, AIRE
